GO term: m-AAA complex
Species: Dictyostelium discoideum
Database: Gene Ontology annotations
Description: Protease complex of the mitochondrial inner membrane that is involved in mitochondrial protein turnover and in processing of proteins imported into mitochondria.
Identifier: GO:0005745
Parent terms: is a inner mitochondrial membrane protein complex; is a peptidase complex
Aspect: cellular component
Evidence codes: IBA biological aspect of ancestor

Genes annotated directly (2):
- DDB_G0284249 (peptidase M41, FtsH domain-containing protein): part of, IBA
- rcaA (peptidase M41, FtsH domain-containing protein): part of, IBA
